# positive regulation of protein metabolic process

Organism: Homo sapiens
Source: Harmonizome dataset GO Biological Process Annotations 2015
Set type: biological process

Any process that activates or increases the frequency, rate or extent of the chemical reactions and pathways involving a protein. (Gene Ontology, GO_0051247)

Genes (1228):
ABI1, ABL1, ACADVL, ACE, ACER2, ACSL1, ACVR1, ACVR1B, ACVR1C, ACVR2A, ACVR2B, ACVRL1, ADAM17, ADAM8, ADAM9, ADCY1, ADCY2, ADCY3, ADCY4, ADCY5, ADCY6, ADCY7, ADCY8, ADCY9, ADCYAP1,
ADD1, ADIPOQ, ADORA1, ADORA2B, ADRA2A, ADRA2B, ADRA2C, ADRB2, ADRM1, AFAP1L2, AGT, AGTR1, AHRR, AIF1, AIFM1, AIM2, AIMP2, AJUBA, AKAP9, AKIRIN2, AKT1, AKT2, AKTIP, ALK, ALOX12,
ALS2, ANAPC1, ANAPC10, ANAPC11, ANAPC2, ANAPC4, ANAPC5, ANAPC7, ANG, ANGPT1, ANGPT4, ANGPTL8, ANKLE2, ANP32B, ANXA2, APAF1, APC, APOA2, APOE, APP, ARAF, ARFGAP1, ARFGEF1, ARHGEF2, ARID5A,
ARL2BP, ARL6IP5, ARNT, ARRB1, ARRB2, ARRDC3, ARRDC4, ASB9, ASNS, ASPH, ASTL, ASXL2, ATF3, ATF4, ATF6, ATG10, ATG14, ATG4B, ATG7, ATP2B4, ATP5IF1, ATP6V0D1, AURKA, AURKAIP1, AVP,
AVPI1, AVPR2, AXIN1, AXIN2, AZU1, BAD, BAG4, BAK1, BARD1, BARHL2, BAX, BBS7, BCAP31, BCAR3, BCL10, BCL2, BCL2L10, BCL2L11, BCL2L13, BCL3, BCL6, BDNF, BEX3, BID, BIRC2,
BIRC3, BIRC7, BMP10, BMP15, BMP2, BMP3, BMP4, BMP5, BMP6, BMP7, BMP8A, BMP8B, BMPR1A, BMPR2, BOK, BOLL, BRAF, BRCA1, BRD7, BRMS1, BTRC, C1QBP, C1QTNF2, C3, C4BPA,
C4BPB, C5, C5AR1, C6, CAB39, CACUL1, CALCA, CALR, CAMK1, CAMP, CAPN3, CAPRIN2, CARD10, CARD11, CARD14, CARD8, CARTPT, CASP1, CASP10, CASP14, CASP2, CASP3, CASP7, CASP8, CASP8AP2,
CASP9, CAV1, CAV3, CBLB, CCBE1, CCDC22, CCDC88A, CCK, CCL19, CCL2, CCL20, CCL21, CCL5, CCN1, CCN2, CCNB1, CCND1, CCND2, CCND3, CCNK, CCNQ, CCNY, CCR2, CCR7, CD24,
CD276, CD28, CD36, CD3E, CD4, CD40, CD44, CD74, CD80, CD81, CD86, CDC14B, CDC16, CDC20, CDC23, CDC25B, CDC26, CDC27, CDC42, CDCA2, CDK1, CDK2AP1, CDK4, CDK5, CDK5R1,
CDK5R2, CDK5RAP3, CDK9, CDKN1A, CDKN1B, CDON, CEBPA, CEBPG, CEMIP, CENPE, CFLAR, CHI3L1, CHP1, CHRNA3, CIB1, CIDEB, CIRBP, CLCF1, CLEC3B, CLIP3, CLN6, CLPX, CLSPN, CLU, CNEP1R1,
CNPY2, CNTF, CNTN2, COA3, COA8, COL4A3, COMMD1, COP1, COPS8, CPEB3, CR1, CRADD, CREBL2, CRH, CRIPTO, CRK, CRKL, CRLF1, CSF1, CSF1R, CSF2, CSF3, CSK, CSNK1D, CSNK2A1,
CSNK2A3, CSNK2B, CSPG4, CTBP1, CTDSP2, CTF1, CTNNB1, CTR9, CTSC, CTSH, CUL1, CUL3, CUL4B, CUL7, CXCL8, CXCR4, CXXC1, CYCS, CYFIP2, DAB1, DAB2, DAB2IP, DACT1, DAP, DAPK1,
DAXX, DAZ1, DAZL, DBF4B, DBNL, DCTN1, DDIT3, DDR2, DDRGK1, DDX11, DDX3X, DIABLO, DIRAS1, DIRAS2, DISC1, DLC1, DLG1, DLGAP5, DMRTC2, DNAJB11, DNAJB9, DNAJC3, DNMT1, DNMT3B, DOCK7,
DOK7, DRD2, DRD4, DTHD1, DUSP19, DUSP26, DVL1, DVL2, DVL3, DYNAP, DYRK1A, EBI3, ECT2, EDEM1, EDN1, EDN3, EDNRA, EDNRB, EED, EEF2, EFNA1, EFNA5, EGF, EGFR, EGLN2,
EGLN3, EHD4, EIF2AK2, EIF2AK3, EIF2B5, EIF2S1, EIF4A3, EIF5A, EIF5A2, EIF5AL1, ELANE, ELAVL1, EMP2, ENG, EPGN, EPHA4, EPO, ERBB2, ERBB3, ERBB4, ERCC6, EREG, ERN1, ERP29, ESPL1,
EXTL3, EZH2, F12, F2, F2R, F3, FADD, FAM162A, FANCI, FAS, FASLG, FBH1, FBLN1, FBXL5, FBXO22, FBXO5, FBXW11, FBXW7, FCER1A, FGF1, FGF10, FGF13, FGF18, FGF19, FGF2,
FGF21, FGF4, FGF7, FGFR1, FGFR3, FGFR4, FIS1, FIZ1, FKBP14, FKBP1A, FLCN, FLT1, FLT3, FLT3LG, FLT4, FN1, FNDC1, FNIP1, FNIP2, FNTA, FOXL2, FOXO1, FOXP3, FPR1, FRS2,
FURIN, FZD1, FZD10, FZD4, FZD5, FZD8, FZR1, GAB1, GADD45A, GADD45B, GADD45G, GAS6, GATA1, GBA1, GCG, GCLC, GDF1, GDF10, GDF11, GDF15, GDF2, GDF3, GDF5, GDF6, GDF7,
GDF9, GFPT1, GGA1, GGA3, GH1, GHR, GHRL, GJA1, GLMN, GNAI2, GNG3, GOSR2, GPC3, GPER1, GPLD1, GPRC5B, GREM1, GRM1, GRM4, GRM5, GSAP, GSK3A, GSK3B, GSN, GUF1,
H1-5, HACD3, HAX1, HDAC2, HDAC3, HDAC4, HDGF, HERPUD1, HES1, HES5, HFE, HGF, HIP1, HIPK2, HMGB1, HMOX1, HNRNPD, HNRNPK, HPN, HPX, HRAS, HSP90AB1, HSP90B1, HSPA2, HSPA5,
HSPB1, HSPBP1, HSPD1, HSPE1, HTR2A, HTR2B, HTRA2, HYOU1, ICAM1, IER3, IFI16, IFI27, IFNA10, IFNA14, IFNA16, IFNA17, IFNA2, IFNA21, IFNA4, IFNA5, IFNA6, IFNA7, IFNA8, IFNB1, IFNE,
IFNG, IFNK, IFNL1, IFNW1, IFT57, IGF1, IGF2, IGFBP1, IKBKG, IL11, IL12A, IL12B, IL13, IL15, IL18, IL1A, IL1B, IL1RN, IL2, IL20, IL21, IL23A, IL23R, IL24, IL27,
IL3, IL31RA, IL33, IL34, IL4, IL5, IL6, IL6R, IL6ST, IL9, ILK, IMP3, INHA, INHBA, INHBB, INHBC, INHBE, INS, INSR, IQGAP1, IQGAP3, IRAK1, IRAK2, IRF1, IRF4,
ISL1, IST1, ITCH, ITGA1, ITGA2, ITGA5, ITGB1, ITGB1BP1, ITGB3, ITLN1, JAK2, JARID2, JDP2, JTB, KAT5, KCNE2, KDELR3, KDR, KEAP1, KHDRBS1, KIDINS220, KIF14, KISS1R, KIT, KITLG,
KLF2, KLF4, KLHDC3, KLKB1, KMT2A, KNDC1, KRAS, KRT17, LACRT, LAMTOR2, LARP1, LARP4B, LAT, LATS1, LBP, LCK, LCP2, LDB1, LEFTY1, LEFTY2, LEP, LIF, LIN28A, LMNA, LPAR1,
LPAR2, LPAR3, LPCAT1, LPIN1, LRP8, LRRK1, LRRK2, LRRN3, LRRTM3, LTB, LTF, LYN, MAD2L2, MADD, MAGEC2, MAGED1, MAGI3, MALT1, MAP2K1, MAP2K2, MAP2K3, MAP2K4, MAP2K5, MAP2K6, MAP2K7,
MAP3K1, MAP3K10, MAP3K11, MAP3K12, MAP3K13, MAP3K14, MAP3K15, MAP3K19, MAP3K2, MAP3K20, MAP3K21, MAP3K3, MAP3K4, MAP3K5, MAP3K6, MAP3K7, MAP3K8, MAP3K9, MAP4K1, MAP4K2, MAP4K5, MAPK1, MAPK10, MAPK11, MAPK12,
MAPK14, MAPK15, MAPK3, MAPK7, MAPK8, MAPK8IP3, MAPK9, MAPKAPK2, MAPKAPK3, MAPKAPK5, MAPRE3, MARK2, MAS1, MAVS, MBTPS1, MBTPS2, MDFI, MDFIC, MDM2, MEF2C, MEFV, MELTF, MEN1, MET, MIF,
MLST8, MMD, MMD2, MMP14, MMP9, MOB2, MOS, MPV17L2, MRE11, MST1R, MSTN, MT3, MTA1, MTCH1, MTF2, MTOR, MTPN, MUC1, MUC20, MUL1, MUSK, MYB, MYC, MYDGF, MYLIP,
NAP1L2, NBN, NCK1, NCKAP1L, NCOR1, NDFIP1, NDFIP2, NDUFA13, NEDD4, NEDD4L, NEK1, NEK10, NEK5, NEURL1, NFE2, NFKBIA, NGF, NHLRC1, NIBAN1, NIPBL, NKD1, NKD2, NKX3-1, NLRC4, NLRP1,
NLRP12, NLRP2, NLRP3, NOD1, NOD2, NODAL, NOS1, NOS1AP, NOX4, NPM1, NPTN, NR1H2, NR1H3, NRAS, NRDC, NRG1, NRG3, NRK, NRP1, NSF, NSMCE2, NSMCE3, NSMF, NSUN4, NTF3,
NTRK1, NTRK2, NTRK3, NUB1, NUPR1, OAZ1, OAZ2, OAZ3, OGA, OGT, OPRD1, OSBPL7, OSM, P2RX1, P2RX7, P2RY1, PABPC1, PACSIN3, PAF1, PAIP1, PAK1, PAK2, PAK3, PARK7, PARP16,
PASK, PAWR, PAX7, PAXBP1, PAXIP1, PCOLCE, PCOLCE2, PCSK9, PDCD10, PDCD2, PDCD5, PDCD6, PDE5A, PDE6G, PDE6H, PDGFA, PDGFB, PDGFC, PDGFRB, PDIA5, PDIA6, PDPK1, PELI1, PELI2, PERP,
PFN2, PHF1, PHF19, PHIP, PIAS1, PIAS3, PIAS4, PICALM, PIDD1, PIK3CA, PIK3CB, PIK3CG, PIK3R5, PIK3R6, PILRB, PIN1, PINK1, PIWIL2, PKD1, PKD2, PKN1, PLA2G10, PLA2G1B, PLA2G6, PLAUR,
PLCB1, PLCE1, PLCG1, PLGRKT, PLK1, PLK2, PLK3, PLPP3, PMAIP1, PML, POLDIP3, POLR2D, POLR2G, PPARG, PPARGC1A, PPM1F, PPP1R15A, PPP1R16B, PPP1R7, PPP2CA, PPP2R3C, PPP2R5A, PPP2R5B, PREB, PRELID1,
PRG3, PRICKLE1, PRKAA1, PRKACA, PRKACB, PRKACG, PRKAG1, PRKAG2, PRKAR1A, PRKAR1B, PRKAR2A, PRKAR2B, PRKCA, PRKCD, PRKCQ, PRKCZ, PRKD1, PRKD2, PRKN, PRLR, PROK1, PROK2, PROM2, PROX1, PRR16,
PRR5, PRR5L, PSEN1, PSMA1, PSMA2, PSMA3, PSMA4, PSMA5, PSMA6, PSMA7, PSMA8, PSMB1, PSMB10, PSMB11, PSMB2, PSMB3, PSMB4, PSMB5, PSMB6, PSMB7, PSMB8, PSMB9, PSMC1, PSMC2, PSMC3,
PSMC4, PSMC5, PSMC6, PSMD1, PSMD10, PSMD11, PSMD12, PSMD13, PSMD14, PSMD2, PSMD3, PSMD4, PSMD5, PSMD6, PSMD7, PSMD8, PSMD9, PSME1, PSME2, PSME3, PSME4, PSMF1, PSRC1, PTEN, PTK2,
PTK2B, PTPA, PTPN1, PTPN11, PTPRC, PXN, PXYLP1, PYCARD, PYM1, RAB1A, RAB1B, RAB7A, RAC1, RACK1, RAD50, RAF1, RALB, RAMP1, RAP1A, RAP2A, RAP2B, RAP2C, RAPGEF1, RAPGEF2, RAPGEF3,
RARRES2, RASD2, RASGRP1, RASSF5, RB1, RB1CC1, RBM3, RBMS3, RBPMS, RCHY1, REL, RELA, RELN, REST, RGCC, RHBDD1, RHBDD3, RICTOR, RIPK1, RIPK2, RIPK3, RNF111, RNF139, RNF180, RNF20,
RNF40, ROBO1, RPS27A, RPS27L, RPS4X, RPS6KA4, RPS6KA5, RPS6KB1, RPS6KB2, RPS9, RPTOR, RSPO1, RTF1, RUVBL2, RWDD3, RXRA, S100A12, S100A8, S100A9, S1PR2, SAA1, SAMD4A, SART3, SASH1, SBK2,
SCAP, SDC4, SEC22B, SEC31A, SEMA4D, SEMA7A, SENP1, SENP2, SEPTIN4, SERP1, SERPINB3, SFRP2, SH3D19, SHC1, SHC2, SIRT1, SIRT2, SKIC8, SKP1, SLC11A1, SLC27A1, SLC51B, SMAD3, SMAD4, SMAD7,
SMC5, SMPD1, SMURF1, SMYD3, SNAI2, SNCA, SNW1, SNX1, SNX33, SNX9, SOAT1, SOCS4, SOCS5, SOD1, SORL1, SOX17, SOX4, SOX7, SOX9, SPAG9, SPDYA, SPHK1, SPRTN, SPRY2, SQSTM1,
SRC, SRCIN1, SREBF1, SRPRA, SRPRB, SSR1, STAT5A, STAT5B, STIL, STK11, STK3, STK4, STRA13, STRADA, STRADB, STUB1, STX5, SUMO1, SUMO2, SUMO3, SVIP, SYK, SYMPK, SYVN1, TAB1,
TAB2, TAB3, TAF1, TAOK1, TAOK2, TAOK3, TATDN2, TBC1D10A, TBC1D7, TBK1, TBX1, TCF7L2, TEK, TENM1, TERF2IP, TFAP4, TGFA, TGFB1, TGFB2, TGFB3, TGFBR1, TGFBR2, THBS1, THBS4, THPO,
TICAM1, TIPARP, TIRAP, TLN1, TLR1, TLR2, TLR3, TLR4, TLR6, TLR7, TLR8, TLR9, TNF, TNFAIP3, TNFRSF10A, TNFRSF10B, TNFRSF11A, TNFRSF13C, TNFRSF14, TNFRSF1A, TNFRSF1B, TNFRSF8, TNFSF10, TNFSF11, TNFSF15,
TNIK, TNK2, TOLLIP, TOM1L1, TOPORS, TP53, TP73, TPD52L1, TPP1, TPX2, TRADD, TRAF2, TRAF4, TRAF6, TRAF7, TREM2, TRIB1, TRIB2, TRIB3, TRIM32, TRIM67, TSPYL2, TSPYL5, TTK, TXN,
UACA, UBA52, UBB, UBC, UBE2C, UBE2D1, UBE2E1, UBE2L3, UBE2N, UBE2S, UBE2V2, UBE3A, UCN, UHMK1, UHRF1, UNC119, UPF3A, UPF3B, UQCC1, UQCC2, USP16, USP5, VANGL2, VAPB, VCP,
VEGFA, VEGFC, VIP, VLDLR, VPS28, VTN, WBP2, WFS1, WIPI1, WNK3, WNT1, WNT11, WNT3A, WNT5A, WNT7B, XBP1, XDH, XIAP, YBX3, YIF1A, YWHAB, ZBTB17, ZEB2, ZFAND2A, ZFP91,
ZFPM1, ZP3, ZP4

Link: http://amigo.geneontology.org/amigo/term/GO:0051247
